Organism: Homo sapiens
Source: GenCC gene-disease validity submissions

Genes (1):
- LIPE (lipase E, hormone sensitive type): strong (autosomal recessive, Labcorp Genetics (formerly Invitae)) PMID:10639158 PMID:24848981; supportive (autosomal recessive, Orphanet) PMID:25475467; strong (autosomal recessive, PanelApp Australia) PMID:24848981 PMID:25475467; definitive (autosomal recessive, ClinGen) PMID:10639158 PMID:11316346

Disease: LIPE-related familial partial lipodystrophy
Identifier: MONDO:0014431
